Organism: Homo sapiens
Source: Harmonizome
Gene-disease associations curated from genetic association studies

CYP24A1, FGF23, KL, METTL1, VDR (hypercalcemia; hypercalciuria; disease cluster belonging to disease group metabolic (Genetic Association Database))
NXPE2 (urinary albumin excretion; disease cluster belonging to disease group metabolic (Genetic Association Database))
MTAP, PLA2G6 (cutaneous nevi; disease cluster belonging to disease group other (Genetic Association Database))
RNASE2 (normmal variation; disease cluster belonging to disease group normalvariation (Genetic Association Database))
DEFB1, IL12B, VDR (leprosy, lepromatous)
BDNF (memory performance.; Is a quantification of a subject's activities involved in the mental information processing system that receives (registers), modifies, stores, and retrieves informational stimuli. Memory performance is typically assessed by some clinical memory test and is used in the diagnosis of diseases such as Alzheimer's disease. (Experimental Factor Ontology, EFO_0004874))
DRD2 (hyperprolactinaemia; hyperprolactinemia; disease cluster belonging to disease group metabolic (Genetic Association Database))
FBN1 (marfan phenotype; disease cluster belonging to disease group developmental (Genetic Association Database))
SCN5A (brugada syndrome;; A heart conduction disease that is characterized by abnormal electrocardiogram (ECG) findings and an increased risk of sudden cardiac death. (Human Disease Ontology, DOID_0050451))
ADRA2A, ADRB2 (endurance)
MECP2 (pain; rett syndrome; disease cluster belonging to disease group neurological (Genetic Association Database))
COL9A2, IL6 (sciatica; Pain in the lower back and hip radiating in the distribution of the sciatic nerve. (Human Phenotype Ontology, HP_0011868))
APOA1, APOC3, LCAT (hypoalphalipoproteinemia; An decreased concentration of high-density lipoprotein cholesterol in the blood. (Human Phenotype Ontology, HP_0003233))
GPX1, GSTP1, SOD2 (dyskinesias)
MITF (human vitiligo or osteopetrosis; disease cluster belonging to disease group other (Genetic Association Database))
ITGB3 (cancer.; A malignant neoplasm in which new abnormal tissue grow by excessive cellular division and proliferation more rapidly than normal and continues to grow after the stimuli that initiated the new growth cease. (Experimental Factor Ontology, EFO_0000311))
BRCA1, MUC1 (endometrial carcinoma; A endometrial cancer that is located_in the tissue lining the uterus. (Human Disease Ontology, DOID_2871))
CYP2C8 (osteonecrosis of the jaw)
NRXN1 (exploratory behavior; The tendency to explore or investigate a novel environment. It is considered a motivation not clearly distinguishable from curiosity. (Experimental Factor Ontology, EFO_0004316))
C2, HLA-DPB1, ZBTB12 (hepatitis b vaccines; disease cluster belonging to disease group infection (Genetic Association Database))
LTA (postoperative infectious complications; disease cluster belonging to disease group infection (Genetic Association Database))
DNAH5 (ankle brachial index; Comparison of the BLOOD PRESSURE between the BRACHIAL ARTERY and the POSTERIOR TIBIAL ARTERY. It is a predictor of PERIPHERAL ARTERIAL DISEASE.. An alternative to the ankle-brachial index. (Experimental Factor Ontology, EFO_0003912))
ACAN (funnel chest; A defect of the chest wall characterized by a depression of the sternum, giving the chest (pectus) a caved-in (excavatum) appearance. (Human Phenotype Ontology, HP_0000767))
UGT1A1 (cholelithiasis; thalassemia; disease cluster belonging to disease group metabolic (Genetic Association Database))
GUSB (beta-glucuronidase; disease cluster belonging to disease group normalvariation (Genetic Association Database))
APOE (subjective quality of life; disease cluster belonging to disease group other (Genetic Association Database))
UGT1A1 (bilirubin; irinotecan pharmacogenetics; disease cluster belonging to disease group metabolic (Genetic Association Database))
DIRAS2, NCAPD3, POLR3B, PPM1E, RFX4, TARBP1 (cognitive test performance; Tests designed to assess neurological function associated with certain behaviors. They are used in diagnosing brain dysfunction or damage and central nervous system disorders or injury. (Experimental Factor Ontology, EFO_0003926))
PARP1, TDP1, TOP1, XRCC1 (irinotecan)
SERPINE1 (impaired fibrinolysis; disease cluster belonging to disease group reproduction (Genetic Association Database))

Collection: GAD Gene-Disease Associations
